Disease: microphthalmia with limb anomalies
Species: Danio rerio
Database: Alliance of Genome Resources disease annotations
Description: A syndrome that is characterized by autosomal recessive inheritance of bilateral or unilateral clinical anophthalmia or microphthalmia and synostosis, syndactyly, oligodactyly and/or polydactyly that has material basis in homozygous mutation in the SMOC1 gene on chromosome 14q24.
Identifier: DOID:0060861
Synonyms: anophthalmia-syndactyly; anophthalmia-syndactyly syndrome; anophthalmia Waardenburg syndrome; Anophthalmos-syndactyly; anophthalmos with limb anomalies; MLA
Parent terms: is a autosomal recessive disease; is a Waardenburg syndrome
Evidence codes: IEA electronic annotation

Associated genes (1):
- smoc1 (SPARC related modular calcium binding 1): implicated via orthology, IEA based on SMOC1 (Hsa), Smoc1 (Mmu)
